RXRB (retinoid X receptor beta) (part 1 of 4)
Homo sapiens, UniBind robust binding sites

Method: ChIP-seq peaks with a well-placed motif match, within 1000 bases of a transcription start site; from most of the collection's experiments

Genes with a site, most supported first (10580):
MTND2P28, MTND1P23, LINC01409, ENSG00000291215, ENSG00000225880, LINC01128, ENSG00000230021, FAM41C, KLHL17, PLEKHN1, C1orf159, MIR200A, MIR200B, SCNN1D, ACAP3, PUSL1, INTS11, CPTP, TAS1R3, DVL1, AURKAIP1, MRPL20, ANKRD65, TMEM278, ATAD3A,
SLC35E2B, CDK11A, ENSG00000227775, NADK, GNB1, GNB1-DT, PRKCZ, PRKCZ-DT, FAAP20, PANK4, ENSG00000289610, MMEL1-AS1, AL008733.1, ARHGEF16, TP73, AL365330.1, KCNAB2, ICMT, ICMT-DT, GPR153, ACOT7, AL031848.2, AL031848.1, ZBTB48, PHF13,
KLHL21, THAP3, DNAJC11, CAMTA1, VAMP3, PER3, PARK7, Y_RNA, ENSG00000238290, EIF2S3P1, RERE, MIR6728, ENO1, ENO1-AS1, ENSG00000232208, GPR157, ENSG00000289914, MIR34AHG, LNCTAM34A, H6PD, SPSB1, AL928921.1, SLC25A33, ENSG00000233268, PIK3CD-AS2,
PIK3CD, AL357140.4, CTNNBIP1, LZIC, NMNAT1, AL357140.2, RBP7, UBE4B, KIF1B, ENSG00000264881, CENPS, CENPS-CORT, AL139424.1, TARDBP, MASP2, SRM, EXOSC10, ENSG00000230337, MTOR, UBIAD1, FBXO6, MAD2L2, ENSG00000276470, NPPB, KIAA2013,
PLOD1, MFN2, AL096840.2, LINC02766, DHRS3, AC254633.1, ENSG00000288927, PRDM2, KAZN, TMEM51, TMEM51-AS1, DNAJC16, AGMAT, PLEKHM2, SLC25A34, ENSG00000237938, ENSG00000224459, FBLIM1, ENSG00000224321, UQCRHL, ZBTB17, EPHA2, ENSG00000227959, ENSG00000291077, CPLANE2,
ENSG00000233929, FBXO42, NECAP2, RNU1-1, AL137802.2, ENSG00000285853, LINC01783, RNU1-6P, RNU1-2, BX284668.6, ENSG00000290122, SDHB, RCC2-AS1, KLHDC7A, IFFO2, UBR4, EMC1-AS1, MRTO4, EMC1, SLC66A1, AKR7A2, ENSG00000158747, MICOS10, MICOS10-DT, ENSG00000270136,
RNF186, UBXN10, PLA2G2C, LOC124903871, AL139254.3, FAM43B, PINK1, MIR6084, DDOST, SH2D5, AL663074.1, HP1BP3, EIF4G3, AL031005.2, ECE1, LINC02596, RAP1GAP, USP48, HSPG2, ENSG00000283234, LINC00339, LINC01635, ENSG00000289694, CDC42, ENSG00000285752,
LUZP1, ENSG00000289014, HNRNPR, ZNF436, ZNF436-AS1, TCEA3, ASAP3, E2F2, ID3, LYPLA2, GALE, HMGCL, H3P1, PNRC2, IFNLR1, STPG1, RCAN3, CLIC4, MIR4425, SYF2, AL031432.4, RSRP1, AL031432.3, ENSG00000259984, TMEM50A,
LDLRAP1, MAN1C1, MTFR1L, AL020996.1, PAQR7, STMN1, MIR3917, EXTL1, PDIK1L, ZPLD2P, CEP85, UBXN11, CRYBG2, RPS6KA1, ENSG00000289452, ARID1A, AL512408.1, ENSG00000290006, PIGV, ZDHHC18, SFN, ENSG00000289554, GPATCH3, NUDC, TRNP1,
TENT5B, ENSG00000225990, WDTC1, ENSG00000224311, MAP3K6, AHDC1, FAM76A, AL020997.5, XKR8, AL512288.1, PTAFR, MED18, PHACTR4, RCC1, ENSG00000279443, TRNAU1AP, TAF12, AL360012.1, RNU11, RPL27P4, AL357500.1, SRSF4, MECR, MATN1-AS1, LINC01778,
ENSG00000215900, FABP3, EEF1A1P46, ENSG00000284543, TINAGL1, ENSG00000229167, HCRTR1, PEF1, ENSG00000235790, AC114488.3, COL16A1, AL354919.2, SPOCD1, AL354919.1, TXLNA, CCDC28B, IQCC, ENSG00000224066, MTMR9LP, ENSG00000290045, HDAC1, BSDC1, ZBTB8A, RBBP4, TSLIG1,
NHSL3, S100PBP, YARS1, FNDC5, HPCA, AL031602.2, RNF19B, AK2, AZIN2, TRIM62, ZNF362, AL513327.1, AC099565.1, SMIM12, ZMYM6, ZMYM1, ENSG00000271741, SFPQ, ZMYM4, AGO4, CFAP97P1, AGO1, COL8A2, MNMIP1, EVA1B,
AL591845.1, OSCP1, MRPS15, CSF3R, AL596257.1, SNIP1, YRDC, C1orf122, SF3A3, MYCBP, ENSG00000273637, NDUFS5, MACF1, RNA5SP44, PABPC4, SNORA55, HEYL, LINC02811, MYCL, RLF, TMCO2, ENSG00000287743, MIR30C1, CITED4, AC119677.1,
LOC100128362, AL391730.2, CTPS1, SCMH1, SCMH1-DT, AC093151.8, FOXJ3, RIMKLA, ZMYND12, PPCS, CCDC30, YBX1, ENSG00000285728, CLDN19, SLC2A1, SLC2A1-DT, AC099795.1, RNU6-880P, C1orf210, AL139289.3, CDC20, CDC20-DT, ELOVL1, ENSG00000288772, MED8,
SZT2, KDM4A, ENSG00000284989, ST3GAL3, ENSG00000236200, LOC124904721, DPH2, B4GALT2, CCDC24, SLC6A9, LOC107984948, ERI3, RNU6-369P, TMEM53, ARMH1, KIF2C, SNORD46, SNORD38A, SNORD38B, PLK3, RNU5E-6P, ZSWIM5, LINC01144, MUTYH, TOE1,
MMACHC, CCDC163, PRDX1, AKR1A1, NASP, ENSG00000289407, TMEM69, KLHL27, MAST2, RAD54L, LRRC41, UQCRH, ENSG00000291138, MOB3C, CYP4A11, LINC00853, ENSG00000225506, STIL, CMPK1, SLC5A9, RPL21P25, LINC02808, CDKN2C, ENSG00000290102, OSBPL9,
RNA5SP48, KTI12, AL445685.1, ENSG00000285839, TXNDC12, RN7SL788P, TUT4, COA7, ECHDC2, LOC100652967, SCP2, CPT2, MAGOH, MAGOH-DT, TCEANC2, TMEM59, MIR4781, MRPL37, CYB5R5, SSBP3, ACOT11, ENSG00000233203, PCSK9, USP24, MIR4422HG,
ENSG00000199831, ENSG00000260971, LINC01767, PRKAA2, FYB2, C8A, C8B, DAB1, LOC101926907, AL136985.2, AL592431.1, HSD52, FGGY, HOOK1, CYP2J2, NFIA, NFIA-AS1, AC099791.4, TM2D1, KANK4, ENSG00000270549, ANGPTL3, DOCK7, DOCK7-DT, ATG4C,
LINC00466, ITGB3BP, EFCAB7, PGM1, RAVER2, ENSG00000234784, JAK1, AK4, LEPR, LEPROT, SLC35D1, IL23R, RNU6-1031P, GADD45A, DEPDC1, DEPDC1-AS1, LRRC40, SRSF11, CTH, AL513166.1, LRRIQ3, FPGT, FPGT-TNNI3K, CRYZ, TYW3,
NEXN, DNAJB4, AC103591.3, ENSG00000213561, ADGRL2, RPF1, GNG5, SPATA1, SSX2IP, BCL10, ENSG00000223653, DDAH1, CCN1, ZNHIT6, SH3GLB1, CLCA4-AS1, LOC105378831, HS2ST1, SELENOF, ENSG00000267561, LMO4, ENSG00000235308, GBP2, LOC105378842, LRRC8B,
AL596214.1, RN7SKP272, ZNF326, ENSG00000228175, ENSG00000225446, LINC02609, ZNF644, RPAP2, GLMN, GFI1, H3P3, RPL5, MTF2, ENSG00000225297, BCAR3, ENSG00000224093, MIR760, AL049796.1, GCLM, ABCA4, ARHGAP29, ARHGAP29-AS1, ABCD3, AC118469.2, SLC44A3,
SLC44A3-AS1, ALG14, RWDD3, RWDD3-DT, LINC02607, DPYD, ENSG00000288810, SNX7, PALMD, FRRS1, AGL, TRMT13, SASS6, CDC14A, AL589990.1, EXTL2, AC104506.1, DPH5, DPH5-DT, S1PR1, RNPC3, RNPC3-DT, PRMT6, VAV3, SLC25A24,
AL359258.2, ENSG00000280186, PRPF38B, ENSG00000290126, CLCC1, TMEM167B, TMEM167B-DT, AL356488.2, SCARNA2, PSRC1, SORT1, PSMA5, ATXN7L2, AL355310.3, GNAI3, ENSG00000290117, GSTM4, GSTM3, EPS8L3, AL450468.1, AL450468.2, AHCYL1, KCNC4, KCNC4-DT, RBM15,
RBM15-AS1, LAMTOR5, LAMTOR5-AS1, LRIF1, AL360270.3, CHI3L2, CHIAP1, CIMAP3, AL390195.1, WDR77, ATP5PB, TMIGD3, ADORA3, WNT2B, RNU7-70P, MOV10, ENSG00000261595, SLC16A1, ENSG00000226419, LRIG2, LRIG2-DT, PHTF1, DCLRE1B, AP4B1, ENSG00000225650,
DENND2C, SIKE1, VANGL1, MAB21L3, ATP1A1, ATP1A1-AS1, AL390066.2, CD58, PTGFRN, AL358072.1, MAN1A2, AL359915.1, LINC01780, HMGCS2, REG4, SEC22B, RNVU1-19, AC253572.2, AL592494.1, EMBP1, AL592494.2, ENSG00000290735, RNVU1-15, NBPF15, RNVU1-14,
AC245014.3, NBPF20, GPHRA, NBPF25P, PDZK1, NUDT17, LIX1L-AS1, RBM8A, ENSG00000280778, ENSG00000289565, AC243547.2, POLR3GL, ANKRD34A, RNVU1-6, ENSG00000233396, AC239799.2, LOC124904613, ENSG00000287978, RNVU1-8, PRKAB2, ENSG00000180867, AC242426.2, FMO5, GPHRB, RNVU1-7,
RNVU1-21, MIR5087, RNVU1-3, RNVU1-27, ENSG00000206828, LINC00869, BOLA1, H2AC20, H2BC21, MTMR11, PLEKHO1, APH1A, C1orf54, PRPF3, FALEC, ADAMTSL4, ENSG00000203804, ENSG00000289457, ENSG00000253047, ENSA, LOC112268239, RNU6-1309P, ARNT, SETDB1, AL590133.1,
CERS2, ANXA9, LYSMD1, ENSG00000163156, VPS72, ZNF687, ZNF687-AS1, RN7SL444P, AL391069.1, RFX5, RFX5-AS1, SELENBP1, PSMB4, POGZ, AL589765.1, TDRKH, TDRKH-AS1, RORC, THEM4, S100A10, S100A4, S100A2, S100A16, S100A14, S100A1,
S100A13, ILF2, INTS3, GATAD2B, LOC101928059, DENND4B, ENSG00000289935, CRTC2, SLC39A1, CREB3L4, AL358472.3, JTB, JTB-DT, RAB13, ENSG00000285641, RPS27, RPL34P5, TPM3, UBAP2L, LTAP1, AL162591.2, CHRNB2, LOC107985206, ADAR, PMVK,
AL451085.1, SHC1, CKS1B, ENSG00000289103, EFNA4, EFNA4-EFNA3, DPM3, MUC1, THBS3-AS1, MIR92B, THBS3, MTX1, GBA1, ENTREP3, SCAMP3, HCN3, PKLR, FDPS, ASH1L, MSTO1, ENSG00000223503, GON4L, RXFP4, ARHGEF2, ARHGEF2-AS2,
ARHGEF2-AS1, LOC105371729, SSR2, LAMTOR2, UBQLN4, LMNA, MEX3A, SEMA4A, LOC124900449, SLC25A44, GLMP, TSACC, AL139130.1, MIR9-1HG, ENSG00000289593, AL365181.3, BCAN-AS2, NES, AL590666.4, METTL25B, ISG20L2, MRPL24, HDGF, PRCC, LRRC71,
ETV3, AL138900.1, ENSG00000279430, TAGLN2, KCNJ9, IGSF8, DCAF8, DCAF8-DT, COPA, NCSTN, ITLN2, ENSG00000228917, KLHDC9, PFDN2, NIT1, UFC1, USP21, AL590714.1, PPOX, ENSG00000290115, ADAMTS4, NDUFS2, APOA2, NR1I3, CFAP126,
ENSG00000288670, AL592295.4, AL592295.5, AL831711.1, ENSG00000273112, HSPA6, DUSP12, ATF6, ATF6-DT, OLFML2B, UHMK1, ENSG00000259788, HSD17B7, ENSG00000230739, PBX1-AS1, PRELID1P7, MGST3, ALDH9A1, ENSG00000215838, TMCO1, ENSG00000224358, AL358115.1, FAM78B, ENSG00000234142, POGK,
POU2F1, ENSG00000272205, CD247, ADCY10, RPL34P1, ENSG00000227722, LOC101928565, AL031275.1, AL031726.2, LINC00970, ENSG00000285622, LOC101928596, ATP1B1, ENSG00000289466, BLZF1, NME7, SLC19A2, Z99572.1, SELL, FIRRM, METTL18, KIFAP3, SRP14P4, PRRC2C, METTL13,
SUCO, RNU6-693P, TNFSF4, KLHL20, DARS2, CENPL, SERPINC1, RC3H1, RC3H1-DT, RABGAP1L, RABGAP1L-AS1, CACYBP, LOC105371622, ENSG00000120341, CRYZL2P-SEC16B, SNORA63, ANGPTL1, ENSG00000289432, FAM20B, ABL2, TOR1AIP2, QSOX1, KIAA1614, KIAA1614-AS1, AL355482.1,
ENSG00000228918, GLUL, NPL, DHX9, ENSG00000287808, LAMC1, RGL1, ARPC5, TSEN15, NIBAN1, RNF2, SWT1, TRMT1L, ENSG00000238061, IVNS1ABP, RNU7-183P, HMCN1, TPR, ODR4, RGS2, GLRX2, CDC73, ENSG00000227240, CFHR4, F13B,
ZBTB41, ENSG00000290127, LHX9, CAMSAP2, INAVA, KIF21B, AL358473.1, TMEM9, AC103925.1, LAD1, AC119427.1, PHLDA3, CSRP1, TIMM17A, ELF3, ENSG00000234678, AL691482.3, GPR37L1, LGR6, PPP1R12B, KDM5B, ENSG00000228288, AC098934.4, ENSG00000214796, ACTG1P25,
ENSG00000291234, KLHL12, PPFIA4, LINC01353, BTG2, BTG2-DT, ZC3H11A, ZBED6, SNRPE, ENSG00000237379, AL592146.2, ETNK2, REN, GOLT1A, ENSG00000226330, PPP1R15B, ENSG00000288934, MDM4, RBBP5, TMCC2, NUAK2, LEMD1, CDK18, ELK4, SLC41A1,
ENSG00000286619, IKBKE, EIF2D, DYRK3, DYRK3-AS1, C4BPB, C4BPA, CD55, CD46, ENSG00000203709, C1orf74, HHAT, LOC124904503, RNU5A-8P, AL034351.3, KCNH1, ENSG00000234233, RCOR3, LINC00467, ENSG00000287033, SLC30A1, AL356310.1, NEK2, NEK2-DT, AC096637.1,
LPGAT1, LPGAT1-AS1, LINC02608, PPP2R5A, RPL23AP18, PACC1, NENF, LOC105372906, AC092803.1, AC092803.4, BATF3, PROX1, PROX1-AS1, SMYD2, PTPN14, KCTD3, RRP15, IARS2, RAB3GAP2, C1orf115, MTARC2, MTARC1, ENSG00000286231, DUSP10, AL513314.1,
TAF1A, TAF1A-AS1, BROX, AIDA, SEPTIN7P13, ENSG00000291068, AC138393.3, NVL, LBR, EPHX1, AL591895.1, TMEM63A, SDE2, ENSG00000289341, ENSG00000270598, ACBD3, MIXL1, LIN9, ENSG00000275406, ENSG00000287627, STUM, LOC124904530, PSEN2, ENSG00000288674, CDC42BPA,
ZNF678, SNAP47, JMJD4, LOC105373289, MRPL55, ENSG00000224566, GJC2, IBA57, OBSCN-AS1, LOC101927401, TRIM11-AS1, TRIM17, RHOU, ENSG00000271399, ENSG00000288862, ENSG00000290037, ABCB10, GALNT2, PGBD5, LOC124904544, AGT, C1orf198, ENSG00000223393, TTC13, ARV1,
TRIM67, SPRTN, EXOC8, DISC1, NTPCR, RPS15P2, AL355472.2, AL161640.2, AL160408.4, LINC01348, AL732292.2, TOMM20, RBM34, ENSG00000289114, ARID4B, GGPS1, TBCE, LOC124904559, ENSG00000227236, GNG4, AL139161.1, NID1, LGALS8, LGALS8-AS1, AL359921.2,
ENSG00000238085, KMO, CHML, EXO1, ENSG00000288723, RPL23AP20, MAP1LC3C, LOC100420879, ZBTB18, ENSG00000289055, RN7SL148P, HNRNPU, DRC8, ENSG00000272195, CHCHD4P5, RNU6-1283P, ENSG00000229112, TFB2M, CNST, ENSG00000235021, SCCPDH, AHCTF1, ZNF670-ZNF695, ZNF670, LINC02897,
FGFR3P6, ENSG00000290683, ZNF496, ZNF496-DT, ENSG00000289728, SH3BP5L, MIR3124, ZNF672, PGBD2, ZMYND11, DIP2C-AS1, DIP2C, LARP4B, LARP4B-DT, WDR37, IDI1, PITRM1, AL513303.1, MANCR, AKR1C3, AKR1C4, AL355303.2, AL355303.1, ENSG00000291045, RPL26P28,
ENSG00000288922, LOC105376380, ENSG00000242147, TASOR2, GDI2, AL596094.1, ENSG00000240180, ENSG00000232807, RBM17, ENSG00000230121, ITIH2, KIN, ATP5F1C, AL390294.1, USP6NL, ECHDC3, PROSER2, ENSG00000289920, UPF2, DHTKD1, RNU6ATAC39P, OPTN, CCDC3, ENSG00000289266, PHYH,
SEPHS1, ENSG00000289585, FAM107B, CDNF, HSPA14, MSANTD7, SUV39H2, ENSG00000272853, DCLRE1C, MEIG1, MINDY3, PTER, HACD1, STAM, STAM-DT, NSUN6, MIR1915, SKIDA1, AL358780.1, MLLT10, RNU6-306P, BMI1, AL158211.3, MSRB2, ENSG00000286924,
KIAA1217, ARHGAP21, ENKUR, THNSL1, LINC01516, ABI1, RNU6-490P, MASTL, YME1L1, ACBD5, AL160291.1, ENSG00000215409, AL355501.1, WAC, ENSG00000254635, RNA5SP308, ENSG00000232624, ENSG00000290014, SVIL-AS1, LOC105376473, SVIL, ENSG00000288874, MTPAP, MAP3K8, ENSG00000289874,
LOC105376479, ENSG00000289412, HMGB1P7, ARHGAP12, KIF5B, ENSG00000217094, CCDC7, ENSG00000286409, ENSG00000228816, ITGB1, ITGB1-DT, ENSG00000233387, NRP1, PARD3, ENSG00000226386, AL117336.1, CCNY, ENSG00000271335, TLK2P2, ZNF25, ZNF25-DT, ZNF37A, ENSG00000283930, HSD17B7P2, HNRNPF,
ENSG00000230555, AL450326.3, ZNF485, CAP1P2, TMEM72, PARGP1, TIMM23, SNORA74C-1, NCOA4, MSMB, GLUD1P2, GDF10, ZNF488, ENSG00000264404, MAPK8, AL138760.1, OGDHL, WASHC2A, WASHC2EP, ASAH2, SGMS1, ENSG00000226200, A1CF, DKK1, PRKG1-AS1,
LOC105378305, MBL2, ENSG00000227121, ZWINT, LOC124902546, LOC102724768, CCDC6, RHOBTB1, LINC00845, ARID5B, RTKN2, ADO, JMJD1C, JMJD1C-AS1, REEP3, MRPL35P2, ENSG00000228065, CTNNA3, RNU6-1250P, DNAJC12, AL133551.1, ATOH7, ENSG00000234102, HNRNPH3, PBLD,
RUFY2, DNA2, SLC25A16, TET1, CCAR1, ENSG00000221184, STOX1, DDX21, KIFBP, VPS26A, TACR2, TSPAN15, ENSG00000235645, AIFM2, PPA1, LRRC20, NODAL, PCBD1, SLC29A3, MICU1, ENSG00000231471, PLA2G12B, NUDT13, ECD, FAM149B1,
MRPS16, ENSG00000227540, CFAP70, ANXA7, RNU6-883P, USP54, AC022400.4, SEC24C, LOC124902453, ADK, AP3M1, KAT6B, DUSP13B, VDAC2, COMTD1, ZNF503, ZNF503-AS2, AC010997.3, ENSG00000272692, AC010997.5, AL731568.1, DLG5, Metazoa_SRP, AL583852.1, ZMIZ1-AS1,
ZCCHC24, NUTM2B-AS1, NUTM2E, LOC642361, ENSG00000235924, TMEM254, ENSG00000230091, ANXA11, LINC00857, DYDC2, PRXL2A, TSPAN14, GHITM, LRIT2, LINC00858, CCSER2, AL844892.2, WAPL, WAPL-DT, BMPR1A, AC067750.1, AL157893.2, MINPP1, MIR4678, ENSG00000286445,
PTEN, STAMBPL1, FAS, ACTA2, ENSG00000275693, IFIT3, LIPA, IFIT5, MIR107, PANK1, PANK1-AS1, RPP30, ANKRD1, ENSG00000234043, AL731553.1, PCGF5, BTAF1, ENSG00000214549, CPEB3, MARCHF5, IDE, KIF11, RN7SL644P, HHEX, EXOC6,
AL358613.2, ENSG00000232805, RBP4, FRA10AC1, SLC35G1, HELLS, ENSG00000276490, PDLIM1, ZNF518A, AC021037.1, TLL2, PIK3AP1, LOC112268065, ARHGAP19, ARHGAP19-SLIT1, ENSG00000237169, FRAT1, FRAT2, ENSG00000225850, ZDHHC16, EXOSC1, MMS19, UBTD1, PI4K2A, AVPI1,
ZFYVE27, LOXL4, PYROXD2, GOT1, GOT1-DT, ENTPD7, AL133353.1, ABCC2, DNMBP-AS1, CPN1, CWF19L1, OLMALINC, ENSG00000289301, NDUFB8, ENSG00000255339, AL133215.3, MRPL43, TWNK, SFXN3, PDZD7, KAZALD1, KAZALD1-DT, BTRC, FBXW4, AC010789.2,
HPS6, LDB1, NOLC1, ELOVL3, PITX3, FBXL15, CUEDC2, C10orf95-AS1, ENSG00000166272, CYP17A1, ENSG00000213061, PTGES3P4, BORCS7, ENSG00000270316, AL358790.1, AS3MT, NT5C2, TAF5, ENSG00000289972, SH3PXD2A, STN1, CFAP43, GSTO1, GSTO2, XPNPEP1,
ADD3, ADD3-AS1, DUSP5, SMC3, ACSL5, AL139120.1, AL158212.5, ENSG00000225292, TCF7L2, CCDC186, MIR2110, ABLIM1, LOC101927692, TRUB1, PNLIPRP2, ENSG00000258114, RAB11FIP2, CASC2, PRLHR, EIF3A, ENSG00000289126, DENND10, SFXN4, PRDX3, GRK5,
ENSG00000228485, RPS8P4, BAG3, MCMBP, AL391425.1, FGFR2, TACC2, RNU6-728P, PLEKHA1, IKZF5, ACADSB, BUB3, LINC02641, ENSG00000288757, ENSG00000232334, CHST15, OAT, LHPP, EDRF1-DT, BCCIP, UROS, FANK1, C10orf90, DOCK1, PTPRE,
MGMT, C10orf143, FP565171.1, AL162274.1, BNIP3, JAKMIP3, STK32C, LRRC27, PWWP2B, INPP5A, ADGRA1, AL592071.1, TUBGCP2, ZNF511, PRAP1, ECHS1, PAOX, MTG1, CYP2E1, ENSG00000255533, IFITM2, IFITM1, ENSG00000288681, IFITM3, AC136475.5,
SIGIRR, RNH1, CDHR5, TMEM80, TALDO1, GATD1, GATD1-DT, CEND1, SLC25A22, PANO1, RPLP2, SNORA52, CD151, TSPAN4, CHID1, RNU6-1025P, CTSD, AC068580.1, ENSG00000250644, SYT8, AC051649.1, AC132217.1, TSSC4, KCNQ1-AS1, SLC67A1,
SLC67A1-AS, PHLDA2, AC131971.1, ZNF195, PGAP2, RHOG, TRIM21, ENSG00000291144, TRIM5, OR52N2, SMPD1, HPX, ARFIP2, TIMM10B, ENSG00000283977, RRP8, ILK, AC091564.2, ZNF214, NLRP14, PPFIBP2, SYT9-AS1, STK33, DENND2B, AC079296.2,
IPO7, WEE1, LOC124902827, RPL23AP65, ENSG00000289518, SBF2, RNF141, IRAG1-AS1, ZBED5, ZBED5-AS1, GALNT18, AC124276.1, ENSG00000255400, AC013549.3, AC013762.1, ENSG00000255018, BMAL1, ENSG00000290083, RRAS2, PSMA1, PDE3B, CYP2R1, CALCP, MIR6073, SOX6,
RPS13, SAAL1, ENSG00000255254, MRGPRX3, SAA4, ENSG00000212789, HPS5, GTF2H1, UEVLD, TMEM86A, NAV2, ENSG00000270607, NAV2-AS3, PRMT3, SLC6A5, SLC17A6, SLC17A6-DT, RNA5SP338, SVIP, AC006299.1, BBOX1, CCDC34, LGR4, METTL15, DCDC1,
DNAJC24, ELP4, IMMP1L, AL035078.3, EIF3M, PRRG4, DEPDC7, CAPRIN1, LOC101929918, CAT, PDHX, APIP, SLC1A2, ENSG00000215380, TRIM44, COMMD9, TTC17, AC087276.2, ALKBH3-AS1, AC087521.3, PRDM11, ENSG00000255267, MAPK8IP1, PHF21A, LOC101928894,
AC116021.1, MDK, F2, CKAP5, LRP4-AS1, AC021573.1, PACSIN3, NR1H3, ACP2, MADD, CELF1, RN7SL652P, KBTBD4, NDUFS3, MTCH2, AGBL2, NUP160, PTPRJ, MIR3161, CNOT12, SSRP1, SLC43A1, TIMM10, CLP1, MED19,
TMX2, TMX2-CTNND1, BTBD18, CTNND1, ENSG00000255146, LPXN, ZFP91, AP001652.1, FAM111B, ENSG00000289635, LINC02739, ENSG00000255139, PATL1, PATL1-DT, AP000640.1, MRPL16, PTGDR2, PRPF19, ENSG00000257052, TMEM132A, VWCE, TMEM138, CYB561A3, SAXO4, SYT7,
DAGLA, BEST1, LINC02733, EEF1DP8, AP003306.1, ASRGL1, AP003306.2, TUT1, ENSG00000255508, MTA2, AP001458.1, ROM1, EML3, GANAB, INTS5, UQCC3, POLR2G, TAF6L, AP001160.2, TMEM179B, AP001160.3, TMEM223, MIR6514, NXF1, STX5,
STX5-DT, WDR74, RNU2-2, SLC3A2, SNHG1, SNORD25, SNORD27, SNORD26, SLC22A10, SLC22A9, PLAAT3, ENSG00000256280, MARK2, NAA40, RNU6-45P, COX8A, ENSG00000256100, MACROD1, TRPT1, NUDT22, DNAJC4, VEGFB, AP001453.1, PPP1R14B, PPP1R14B-AS1,
PLCB3, BAD, GPR137, ESRRA, LINC02724, AP005273.1, SLC22A11, SLC22A12, RASGRP2, PYGM, SF1, ENSG00000269038, MAP4K2, MEN1, GPHA2, BATF2, SNX15, ENSG00000270775, SAC3D1, NAALADL1, CDCA5, ZFPL1, VPS51, CAPN1, CAPN1-AS1,
CDC42EP2, LOC105369344, DPF2, SLC25A45, FAUP4, ENSG00000289883, SCYL1, LTBP3, ZNRD2, ENSG00000260233, MAP3K11, RELA, RELA-DT, AP5B1, FIBP, GAL3ST3, YIF1A, AP001107.3, ENSG00000289560, B4GAT1, B4GAT1-DT, PELI3, BBS1, SPTBN2, RCE1,
PC, SYT12, KDM2A, GRK2, ANKRD13D, AP001885.2, POLD4, CLCF1, ENSG00000256514, AP003419.3, RAD9A, TBC1D10C, RPS6KB2, TMEM134, AIP, NUDT8, ACY3, LINC02754, NDUFS8, GLTC1, TCIRG1, ENSG00000289908, CHKA, ENSG00000255236, KMT5B,
PPP6R3, TESMIN, ENSG00000250508, TPCN2, LINC01488, CCND1, LTO1, FADD, PPFIA1, ENSG00000289074, CTTN, ENSG00000246889, SHANK2-AS1, SHANK2, NADSYN1, KRTAP5-7, KRTAP5-14P, ALG1L9P, LAMTOR1, ANAPC15, INPPL1, ENSG00000255672, CLPB, STARD10, AP002761.2,
ENSG00000289625, P2RY2, LOC124902709, AP002761.4, RELT, PLEKHB1, MRPL48, C2CD3, PPME1, PGM2L1, AP001372.1, AP001085.1, MIR548AL, KCNE3, POLD3, RNF169, NEU3, SLCO2B1, RPS3, SNORD15A, AP002815.1, SERPINH1, MOGAT2, DGAT2, DGAT2-DT,
EMSY, EMSY-DT, TSKU, AP003119.3, ACER3, CAPN5, AQP11, CLNS1A, RSF1, ENSG00000255115, KCTD14, NDUFC2, NDUFC2-KCTD14, GAB2, PRCP, RAB30, RAB30-DT, ANKRD42, ANKRD42-DT, CCDC90B, ENSG00000255234, TMEM126A, CCDC89, AP003128.1, ENSG00000254699,
HIKESHI, FZD4, FZD4-DT, TMEM135, CTSC, LOC101929174, NAALAD2, SLC36A4, ENSG00000278953, VSTM5, PANX1, ENSG00000250519, IZUMO1R, MRE11, ANKRD49, C11orf97, FUT4, ENDOD1, ENSG00000245552, FAM76B, CEP57, ARHGAP42, ARHGAP42-AS1, YAP1, YAP1-DT,
BIRC3, BIRC2, ENSG00000288833, TMEM123, MMP20, ENSG00000281655, DYNC2H1, CASP4, MSANTD4, AASDHPPT, KBTBD3, CWF19L2, ALKBH8, SLC35F2, CUL5, AP003307.1, ACAT1, AP002433.1, POGLUT3, EXPH5, ZC3H12C, RDX, FDX1, ENSG00000288097, LOC100132078,
SIK2, AP001781.1, CFAP68, FDXACB1, ENSG00000258529, C11orf52, CRYAB, DLAT, TIMM8B, SDHD, ENSG00000255292, BCO2, PTS, ENSG00000213234, LINC02762, LINC02764, TTC12, TTC12-DT, DRD2, TMPRSS5, NNMT, RBM7, C11orf71, ENSG00000255663, BUD13,
BUD13-DT, APOA5, LNC-RHL1, APOA4, APOC3, SIK3, AP000936.1, SIDT2, RNF214, BACE1, CEP164, AP000892.1, FXYD2, SMIM35, MPZL3, MPZL2, ENSG00000280032, CD3D, UBE4A, ATP5MG, AP001267.1, ENSG00000285827, IFT46, PHLDB1, ENSG00000255239,
AP004609.1, BCL9L, MIR4492, RN7SL688P, UPK2, CENATAC, ENSG00000255121, SLC37A4, DPAGT1, ENSG00000289124, C2CD2L, NLRX1, DRC12, CBL, RNF26, USP2-AS1, NECTIN1, ENSG00000254854, OAF, ARHGEF12, TBCEL, SORL1-AS1, MIR100HG, SNORD14C, SNORD14D,
HSPA8, AP000926.2, SCN3B, ZNF202, ENSG00000290080, ENSG00000255045, VSIG2, ESAM-AS1, ROBO3, ROBO4, HEPACAM, SLC37A2, TMEM218, ENSG00000289631, STT3A, ENSG00000149557, CHEK1, ENSG00000288907, ENSG00000260209, HYLS1, CDON, AP001893.3, RPUSD4, SIRAL1, DCPS,
TIRAP-AS1, ENSG00000289398, RNU6-874P, TMEM45B, ENSG00000289223, NFRKB, ZBTB44-DT, ZBTB44, ENSG00000254842, VPS26B, NCAPD3, ACAD8, THYN1, IQSEC3, SLC6A12, KDM5A, CCDC77, B4GALNT3, LOC105369595, NINJ2, FBXL14, ENSG00000289832, ENSG00000271500, ENSG00000256902, FKBP4,
ITFG2-AS1, ITFG2, ENSG00000258325, FOXM1, RHNO1, TEAD4, AC125807.2, TSPAN9, AC005865.2, ENSG00000291189, THCAT155, TIGAR, FERRY3, RAD51AP1, DYRK4, ENSG00000272921, AKAP3, NDUFA9, ENSG00000255639, CD9, PLEKHG6, TNFRSF1A, RN7SL391P, SCNN1A, PIANP,
MLF2, USP5, TPI1, ENO2, PTPN6, EMG1, PHB2, ENSG00000290146, C1S, C1RL, C1RL-AS1, RBP5, PEX5, AC018653.1, APOBEC1, SLC2A14, ENSG00000290484, RPS20P28, PHC1, AC006581.2, LINC00612, A2M-AS1, A2M, ENSG00000214826, LOC374443,
GABARAPL1, TAS2R19, IQSEC3P2, BCL2L14, CREBL2, GPR19, APOLD1, MIR614, GPRC5D-AS1, HEBP1, HTR7P1, AC023790.2, AC022276.1, H2AJ, ENSG00000289909, WBP11, C12orf60, AC007655.1, ARHGDIB, RERG, EPS8, AC073651.1, STRAP, DERA, MGST1,
PLEKHA5, AEBP2, PYROXD1, RECQL, GOLT1B, CMAS, ETNK1, ETNK1-DT, SOX5, KRAS, AC087239.1, ENSG00000289928, RASSF8, RASSF8-AS1, AC022509.3, AC022509.4, ENSG00000255968, ITPR2, INTS13, FGFR1OP2, MED21, STK38L, BMAL2, REP15, AC009509.2,
ENSG00000255951, CAPRIN2, LINC00941, AC010198.1, ENSG00000256159, DENND5B, DENND5B-AS1, ETFBKMT, AMN1, AMN1-AS1, ENSG00000256372, ENSG00000242314, FGD4, ALG10, ALG10B, CPNE8, ENSG00000257718, KIF21A, ABCD2, GXYLT1, PPHLN1, ZCRB1, PLEKHA8P1, ANO6, ENSG00000273015,
SLC38A4-AS1, AC025031.4, AC008035.1, LOC124900322, AC004241.4, RAPGEF3, AC004466.2, HDAC7, VDR, AC121338.2, COL2A1, PFKM, ENSG00000257763, CCNT1, RND1, AC011603.3, DDN-AS1, PRKAG1, KMT2D, ENSG00000258017, TUBA1A, TROAP, DNAJC22, SPATS2, MCRS1,
TMBIM6, NCKAP5L, BCDIN3D-AS1, AQP6, RACGAP1, SMARCD1, DIP2B, TMT1A, ENSG00000289695, AC008121.2, SLC11A2, RNU6-1273P, LETMD1, TFCP2, POU6F1, SMAGP, SLC4A8, SLC4A8-AS1, SCN8A, AC068987.2, ACVR1B, TAMALIN, AC025259.1, KRT7-AS, ENSG00000241146,
KRT8, AC068888.2, TNS2-AS1, SPRYD3, IGFBP6, SOAT2, ENSG00000258074, ENSG00000257808, SLC61A1, PFDN5, ENSG00000288663, MYG1, MYG1-AS1, AAAS, PRR13, ENSG00000257379, MAP3K12, CALCOCO1, HOXC10, ENSG00000251151, ENSG00000273049, HOXC9, HOXC-AS1, CBX5, HNRNPA1,
NFE2, COPZ1, MIR148B, TMT1B, BLOC1S1, ENSG00000258311, RDH5, GDF11, MMP19, CDK2, PMEL, AC025162.1, RAB5B, SUOX, AC034102.8, RPS26, AC034102.3, PA2G4, RPL41, MYL6B, MYL6, MYL6B-AS1, RNF41, SLC39A5, COQ10A,
ENSG00000144785, CNPY2, PAN2, IL23A, APOF, TIMELESS, SPRYD4, BAZ2A, ATP5F1B, SNORD59A, NACA, HSD17B6, PRIM1, ENSG00000278400, LOC390332, LRP1-AS, INHBC, INHBE, ARHGAP9, MARS1, MBD6, DDIT3, KIF5A, DTX3, SLC26A10P,
TSPAN31, MARCHF9, METTL1, EEF1AKMT3, ENSG00000257921, TSFM, AC025165.5, AC025165.4, CTDSP2, LINC03235, LOC101927608, ATP23, LRIG3, LRIG3-DT, MON2-AS1, MIRLET7IHG, AC048341.2, PPM1H, AC084357.2, SRGAP1, XPOT, TBK1, AC135279.4, RASSF3, TBC1D30,
GNS, ENSG00000288591, AC025262.4, LEMD3, LOC124902953, RPSAP52, LLPH, LLPH-DT, TMBIM4, ENSG00000228144, CAND1, NTAN1P3, LINC02420, DYRK2, SAXO6, AC022511.1, NUP107, LOC100507250, SLC35E3, ENSG00000256678, ENSG00000289595, MDM2, CPSF6, LYZ, YEATS4,
FRS2, CCT2, MIR3913-1, MIR3913-2, BEST3, CNOT2, PRANCR, KCNMB4, ENSG00000258168, TSPAN8, LGR5, LOC124900332, ZFC3H1, THAP2, TPH2, ATXN7L3B, AC025257.1, CAPS2, PHLDA1, ENSG00000257839, OSBPL8, ENSG00000257526, YWHAQP7, ZDHHC17, SYT1,
ENSG00000257191, PPP1R12A, PPP1R12A-AS1, ACSS3, TMTC3, CEP290, AC010201.3, LINC01619, AC138123.1, ENSG00000257512, UBE2N, MRPL42, SOCS2, CRADD, AC073655.1, CEP83, CEP83-DT, MIR7844, ENSG00000289510, USP44, PGAM1P5, LINC02410, SNRPF, SNRPF-DT, ENSG00000285030,
AMDHD1, CCDC38, HAL, ENSG00000257878, ENSG00000258251, ELK3, CFAP54, NEDD1, AC007656.4, LINC02453, SLC25A3, APAF1, BLTP3B, BLTP3B-DT, ACTR6, ENSG00000257489, GOLGA2P5, SCYL2, DEPDC4, NR1H4, GAS2L3, UTP20, CHPT1, AC010205.1, WASHC3,
NUP37, PARPBP, LINC00485, PAH, TTC41P, UQCC6, NFYB, SLC41A2, NOPCHAP1, ALDH1L2, WASHC4, NUAK1, CKAP4, RNU7-94P, RFX4, ABTB3, PWP1, FICD, LINC01498, CORO1C, DAO, USP30, UNG, ACACB, TRPV4,
GLTP, AC007834.1, TCHP, AC084876.1, GIT2, ANKRD13A, ENSG00000280426, C12orf76, ENSG00000286220, ENSG00000290863, IFT81, ATP2A2, ENSG00000289311, ANAPC7, ARPC3, GPN3, FAM216A, PPTC7, ENSG00000241286, CCDC63, SH2B3, BRAP, ACAD10, ENSG00000257767, ALDH2,
MAPKAPK5, MAPKAPK5-AS1, ENSG00000292259, ERP29, TMEM116, NAA25, TRAFD1, HECTD4, RPL6, PTPN11, RPH3A, OAS1, OAS3, DDX54, RITA1, DRC10, TPCN1, SLC8B1, SDSL, RBM19, AC026765.2, AC079384.2, MAP1LC3B2, ENSG00000290033, RFC5,
WSB2, TAOK3, PRKAB1, CIT, BICDL1, RAB35, RAB35-AS1, GCN1, AC004263.2, PXN, SIRT4, PLA2G1B, COX6A1, ENSG00000111780, SRSF9, ENSG00000241030, COQ5, POP5, CABP1, CABP1-DT, MLEC, UNC119B, SPPL3, ENSG00000286493, HNF1A,
OASL2P, ENSG00000279001, P2RX7, CAMKK2, KDM2B, ENSG00000256742, ORAI1, TMEM120B, AC084018.1, AC084018.2, LINC01089, SETD1B, PSMD9, ENSG00000256950, AC069503.4, MLXIP, LRRC43, DIABLO, LOC128125816, VPS33A, ENSG00000256861, ENSG00000289831, ENSG00000252192, HCAR3, HCAR1,
DENR, AC027290.1, ENSG00000280138, ABCB9, PITPNM2, MPHOSPH9, MTRFR, CDK2AP1, KMT5A, RILPL2, AC145423.3, RILPL1, GTF2H3, EIF2B1, ATP6V0A2, DNAH10, CCDC92, ZNF664, ENSG00000274874, ENSG00000279527, ENSG00000279071, SCARB1, RPL22P19, AACS, LINC00939,
LINC02826, AC079949.3, SLC15A4, LINC02418, AC055717.2, ENSG00000279650, STX2, ADGRD1, AC140118.1, SFSWAP, ENSG00000279283, PUS1, ENSG00000255992, EP400, PXMP2, POLE, ENSG00000256632, PGAM5, ANKLE2, GOLGA3, CHFR, ENSG00000236617, ZNF26, ZNF84, ZNF84-DT,
ZNF891, ZNF10, ENSG00000256825, ZNF268, MPHOSPH8, ZMYM5, ENSG00000260131, GJB2, CRYL1, IFT88, LOC105370103, ENSG00000279135, XPO4, ENSG00000233780, SAP18, LOC124900339, MIPEPP3, LOC101928764, LINC00327, TNFRSF19, MIPEP, PCOTH, SPATA13, MIR2276, PARP4,
CPAP, MTMR6, RNF6, AL138966.2, WASF3, AL160035.1, USP12, ENSG00000230641, RPL21, ENSG00000234772, ENSG00000275294, RASL11A, LNX2, ENSG00000247381, LINC00543, SLC7A1, KATNAL1, AL161893.1, ENSG00000289302, HMGB1, AL353648.1, TEX26-AS2, B3GLCT, N4BP2L1, N4BP2L2
